apolipoprotein A-I receptor binding (GO:0034191)
Mus musculus, miEAA, GO Annotations indirect mature

microRNAs (6):
- mmu-miR-340-5p
- mmu-miR-301b-3p
- mmu-miR-1a-3p
- mmu-miR-330-5p
- mmu-miR-124-3p
- mmu-miR-133a-3p
